Organism: Homo sapiens
Source: Harmonizome dataset HMDB Metabolites of Enzymes
Set type: metabolite
Association: protein-metabolite associations by manual literature curation
Measurement: association by literature curation

Genes (77):
- ABCB4 (ATP binding cassette subfamily B member 4)
- APOA5 (apolipoprotein A5)
- ARFGAP1 (ARF GTPase activating protein 1)
- ATP10A (ATPase phospholipid transporting 10A (putative))
- ATP10B (ATPase phospholipid transporting 10B (putative))
- ATP10D (ATPase phospholipid transporting 10D (putative))
- ATP11A (ATPase phospholipid transporting 11A)
- ATP11B (ATPase phospholipid transporting 11B (putative))
- ATP11C (ATPase phospholipid transporting 11C (ATP11C blood group))
- ATP8A1 (ATPase phospholipid transporting 8A1)
- ATP8A2 (ATPase phospholipid transporting 8A2)
- ATP8B1 (ATPase phospholipid transporting 8B1)
- ATP8B2 (ATPase phospholipid transporting 8B2)
- ATP8B3 (ATPase phospholipid transporting 8B3)
- ATP8B4 (ATPase phospholipid transporting 8B4 (putative))
- ATP9A (ATPase phospholipid transporting 9A)
- BDH1 (3-hydroxybutyrate dehydrogenase 1)
- CEPT1 (choline/ethanolamine phosphotransferase 1)
- CHKA (choline kinase alpha)
- CHPT1 (choline phosphotransferase 1)
- CLC (Charcot-Leyden crystal galectin)
- LCAT (lecithin-cholesterol acyltransferase)
- LPCAT1 (lysophosphatidylcholine acyltransferase 1)
- LPCAT2 (lysophosphatidylcholine acyltransferase 2)
- LPCAT3 (lysophosphatidylcholine acyltransferase 3)
- LRAT (lecithin retinol acyltransferase)
- LYPLA1 (lysophospholipase 1)
- LYPLA2 (lysophospholipase 2)
- MOGAT2 (monoacylglycerol O-acyltransferase 2)
- PCTP (phosphatidylcholine transfer protein)
- PCYT1A (phosphate cytidylyltransferase 1A, choline)
- PCYT1B (phosphate cytidylyltransferase 1B, choline)
- PEBP1 (phosphatidylethanolamine binding protein 1)
- PEBP4 (phosphatidylethanolamine binding protein 4)
- PEMT (phosphatidylethanolamine N-methyltransferase)
- PITPNA (phosphatidylinositol transfer protein alpha)
- PITPNB (phosphatidylinositol transfer protein beta)
- PITPNM1 (phosphatidylinositol transfer protein membrane associated 1)
- PITPNM2 (phosphatidylinositol transfer protein membrane associated 2)
- PITPNM3 (PITPNM family member 3)
- PLA2G10 (phospholipase A2 group X)
- PLA2G12A (phospholipase A2 group XIIA)
- PLA2G12B (phospholipase A2 group XIIB)
- PLA2G15 (phospholipase A2 group XV)
- PLA2G1B (phospholipase A2 group IB)
- PLA2G2A (phospholipase A2 group IIA)
- PLA2G2C (phospholipase A2 group IIC)
- PLA2G2D (phospholipase A2 group IID)
- PLA2G2E (phospholipase A2 group IIE)
- PLA2G2F (phospholipase A2 group IIF)
- PLA2G3 (phospholipase A2 group III)
- PLA2G4A (phospholipase A2 group IVA)
- PLA2G4B (phospholipase A2 group IVB)
- PLA2G4C (phospholipase A2 group IVC)
- PLA2G4D (phospholipase A2 group IVD)
- PLA2G4E (phospholipase A2 group IVE)
- PLA2G4F (phospholipase A2 group IVF)
- PLA2G5 (phospholipase A2 group V)
- PLA2G6 (phospholipase A2 group VI)
- PLB1 (phospholipase B1)
- PLCD3 (phospholipase C delta 3)
- PLD1 (phospholipase D1)
- PLD2 (phospholipase D2)
- PLD3 (phospholipase D family member 3)
- PLD4 (phospholipase D family member 4)
- PLD6 (phospholipase D family member 6)
- PLSCR1 (phospholipid scramblase 1)
- PLSCR2 (phospholipid scramblase 2)
- PLSCR3 (phospholipid scramblase 3)
- PLSCR4 (phospholipid scramblase 4)
- PLSCR5 (phospholipid scramblase family member 5)
- PLTP (phospholipid transfer protein)
- PNPLA6 (patatin like domain 6, lysophospholipase)
- PTDSS1 (phosphatidylserine synthase 1)
- SCGB1A1 (secretoglobin family 1A member 1)
- SGMS1 (sphingomyelin synthase 1)
- SGMS2 (sphingomyelin synthase 2)

Gene set: PC(18:1(9Z)/22:1(13Z))
Link: http://www.hmdb.ca/metabolites/HMDB08118
